# gluconokinase activity

Organism: Bos taurus
Source: Gene Ontology annotations
Aspect: molecular function
Evidence codes: IEA electronic annotation

Catalysis of the reaction: D-gluconate + ATP = 6-phospho-D-gluconate + ADP + 2 H+.

Genes annotated directly (1):
- IDNK (IDNK gluconokinase): enables, IEA

Identifier: GO:0046316
Parent terms: is a kinase activity; is a phosphotransferase activity, alcohol group as acceptor
